Organism: Homo sapiens
Source: ChEA3 tissue library, breast
Content: genes co-expressed with the factor in samples of this tissue

Co-expressed genes (300):
ZNF865, SCAF1, MED25, SIX5, IRF2BP1, EPN1, PAK4, WDR24, FASTK, PIGQ, PPP1R12C, ZNF205, FAAP100, PTOV1, SF3A2, ZNF628, FZR1, POLRMT, ZNF213, ZNF784, PIP5K1C, CTBP1, FKBP8, LRP3, REPIN1,
MAP3K11, TBC1D10B, PRR12, ZNF444, TAF6L, INTS1, BTBD2, ANAPC2, ZNF787, SSBP4, ZNF524, ZNF777, FBXW5, TAF1C, RUSF1, RHOT2, ZC3H3, TMEM259, WBP1, RNF31, MAP1S, CAMSAP3, CIC, TELO2, SNAPC4,
STRN4, FAM234A, MIB2, OBSL1, SLC2A4RG, ATP13A2, CPTP, UBALD1, PPP1R37, TNRC18, GRAMD1A, CLCN7, PNKP, PLEKHH3, LZTS2, FBRSL1, AMDHD2, ZNF282, ARMC5, SPPL2B, CACFD1, LRCH4, CAPN10, RING1, MED16,
SYMPK, LTBP3, NEURL4, ZNF768, ATP13A1, PWWP2B, ZNF358, TP53I13, ABHD17A, FBXL19, SCAP, DGKZ, RFNG, PRXL2B, RAB11FIP3, TMEM86B, GPS1, WDR6, FBXO46, TSC2, GAA, C1orf159, RAB40C, DCAF15, RNPEPL1,
DMPK, AGRN, SLC4A2, CEP170B, PPP2R1A, GLIS2, NCOR2, BRF1, PTPN23, ENKD1, ATN1, SAMD1, WIZ, CABIN1, DGKQ, CAPN15, ZNF316, TYK2, EHMT2, ZNF653, HSF1, MZF1, PGAP6, PFKL, CCDC97,
NFIC, MGRN1, FAAH, ZNF837, HGS, SNRNP70, TNK2, SCRN2, AGAP3, ZBTB45, FOXP4, SLC38A10, DHX34, STK11, TRMT2A, SCAMP4, PPAN-P2RY11, SBNO2, NECTIN2, ACAP3, EML3, DUS1L, BICRA, CLASRP, PELP1,
CRIP2, ZBTB7B, TESK1, ARFGAP1, CCDC106, MCRIP1, ROGDI, NPDC1, MAU2, TRAPPC14, EDC4, TEAD3, PACS2, OGFR, FBXW4, ZBTB48, INPP5E, PEX10, PPP1R16A, GPAA1, ZFTRAF1, FHIP2B, LMF2, ZNF580, NAA60,
NUMA1, CAMTA2, PIK3R2, ZC3H4, ARHGAP33, SHARPIN, ARVCF, IDUA, SPATA2L, STK25, KMT2B, INPPL1, ERF, MIER2, RAB11B, PRR36, TLE2, RABL6, VPS51, GSK3A, HDAC7, NCKAP5L, CTDSP1, GRK2, METTL25B,
TAB1, MIDN, TBKBP1, BRAT1, PICK1, TBL3, SLC26A1, SLC25A10, WDTC1, VPS9D1, B4GALNT4, MTA1, ZNF579, RABEP2, APBB3, PHRF1, TLE5, SMPD4, LMF1, TBC1D17, PCED1A, PPP6R1, CAPNS1, CNKSR1, ZNF775,
PLEKHM2, HDAC10, MARCKSL1, PIAS4, SHC2, FCSK, CADM4, TUT1, E4F1, CTXN1, ZNF646, RPUSD1, SH3GLB2, TAF6, IRX3, XAB2, DPP7, MXD4, EFS, MIIP, BCAR1, EPS8L1, RHBDF1, ZNF446, ATG4B,
KCTD13, SGSH, ADGRL1, SAMD10, TUBGCP6, MAP3K6, MBD3, PRAG1, NUCB1, ARHGDIA, ARHGEF10L, IRF3, CHERP, LZTR1, SGSM2, PRKCSH, SCRIB, RAVER1, ZDHHC1, NAT14, NOXA1, CASKIN2, XRCC3, NELFB, ZFPL1,
USP20, CEP131, TSSC4, CFAP410, DVL1, WDR81, BCL3, TECPR1, NOC4L, CUL7, SREBF1, PLXNB2, WASH7P, D2HGDH, ACTR1B, DTX3, PLPPR2, CSNK1G2, RAI1, RP11-1212A22.1, ZER1, SARS2, PKD1, RP11-514P8.6, ZNF467

Transcription factor: FIZ1 (FLT3 interacting zinc finger 1)
